Gene set: pigmentosa
Species: Homo sapiens
Database: Harmonizome dataset GeneRIF Biological Term Annotations
Set type: biological term
Association: gene-biological term associations from literature-supported statements describing functions of genes
Measurement: association by literature curation

Genes (102):
ABCA4, ABHD12, ADIPOR1, AIPL1, ARL2BP, ARSI, BBS4, BEST1, C5AR2, CA4, CACNA1F, CANX, CC2D2A, CDH23, CEP250, CERKL, CFAP418, CHM, CNGA1, CNGB3, CRB1, CYP4V2, DHDDS, DHX38, EDN1,
ELOVL4, EYS, FAM161A, FLVCR1, FSCN2, GGCX, GNB1, GRK1, GSN, GUCY2D, IDH3B, IL2RA, IMPDH1, IMPG2, INVS, IQCB1, KATNIP, KIT, KITLG, KLHL7, KRT14, LCA5, MAK, MDH1, MERTK,
MPP4, NEK2, NMNAT1, NPHP4, NR2E3, NRL, NXNL1, OFD1, PCARE, PDC, PDE6B, PDE6G, PLIN2, PRCD, PRKCG, PROM1, PRPF3, PRPF31, PRPF4, PRPF8, PRPH2, RBP3, RBP4, RCC1, RDH12,
RDH5, RHO, RIMS1, RP1, RP1L1, RP2, RP9, RPE65, RPGR, RPGRIP1, RPGRIP1L, RRH, SAG, SMC1A, SMC3, SNRNP200, SPATA7, TENT5A, TNPO1, TOPORS, TTC8, TULP1, USH1C, USH2A, WDR17,
WDR19, ZNF513
